# PC(20:0/20:2(11Z,14Z))

Organism: Homo sapiens
Source: Harmonizome dataset HMDB Metabolites of Enzymes
Set type: metabolite
Association: protein-metabolite associations by manual literature curation
Measurement: association by literature curation

Genes (77):
ABCB4, APOA5, ARFGAP1, ATP10A, ATP10B, ATP10D, ATP11A, ATP11B, ATP11C, ATP8A1, ATP8A2, ATP8B1, ATP8B2, ATP8B3, ATP8B4, ATP9A, BDH1, CEPT1, CHKA, CHPT1, CLC, LCAT, LPCAT1, LPCAT2, LPCAT3,
LRAT, LYPLA1, LYPLA2, MOGAT2, PCTP, PCYT1A, PCYT1B, PEBP1, PEBP4, PEMT, PITPNA, PITPNB, PITPNM1, PITPNM2, PITPNM3, PLA2G10, PLA2G12A, PLA2G12B, PLA2G15, PLA2G1B, PLA2G2A, PLA2G2C, PLA2G2D, PLA2G2E, PLA2G2F,
PLA2G3, PLA2G4A, PLA2G4B, PLA2G4C, PLA2G4D, PLA2G4E, PLA2G4F, PLA2G5, PLA2G6, PLB1, PLCD3, PLD1, PLD2, PLD3, PLD4, PLD6, PLSCR1, PLSCR2, PLSCR3, PLSCR4, PLSCR5, PLTP, PNPLA6, PTDSS1, SCGB1A1,
SGMS1, SGMS2

Link: http://www.hmdb.ca/metabolites/HMDB08276
